Gene list: PMC10081388-media-2.xlsx-ST18-Unnamed 1 ST18
Species: Homo sapiens
Database: Enrichr library Rummagene transcription factors
Study: PMC10081388
Set type: gene sets mined from supplementary tables of open-access papers
Resource: https://rummagene.com/

Genes (49):
- AMT (aminomethyltransferase)
- ARFRP1 (ARF related protein 1)
- ATP23 (ATP23 metallopeptidase and ATP synthase assembly factor homolog)
- CCDC71 (coiled-coil domain containing 71)
- CCDC88B (coiled-coil and HOOK domain protein 88B)
- CELSR3 (cadherin EGF LAG seven-pass G-type receptor 3)
- CHRNA2 (cholinergic receptor nicotinic alpha 2 subunit)
- DALRD3 (DALR anticodon binding domain containing 3)
- EEF1AKMT3 (EEF1A lysine methyltransferase 3)
- GMPPB (GDP-mannose pyrophosphorylase B)
- GPX1 (glutathione peroxidase 1)
- H2BC5 (H2B clustered histone 5)
- IFRD2 (interferon related developmental regulator 2)
- INHBE (inhibin subunit beta E)
- JAZF1 (JAZF zinc finger 1)
- KLHDC8B (kelch domain containing 8B)
- MACO1 (macoilin 1)
- MAU2 (MAU2 sister chromatid cohesion factor)
- MON1A (MON1 vesicular trafficking associated A)
- MST1 (macrophage stimulating 1)
- MST1L (macrophage stimulating 1 like (pseudogene))
- NCKIPSD (NCK interacting protein with SH3 domain)
- NDUFAF3 (NADH:ubiquinone oxidoreductase complex assembly factor 3)
- NICN1 (nicolin 1, tubulin polyglutamylase complex subunit)
- OPRD1 (opioid receptor delta 1)
- P4HTM (prolyl 4-hydroxylase, transmembrane)
- PHACTR4 (phosphatase and actin regulator 4)
- PLXNB1 (plexin B1)
- PPP1R14B (protein phosphatase 1 regulatory inhibitor subunit 14B)
- PPP6C (protein phosphatase 6 catalytic subunit)
- PRKAR2A (protein kinase cAMP-dependent type II regulatory subunit alpha)
- PRSS16 (serine protease 16)
- PSMA4 (proteasome 20S subunit alpha 4)
- PTK2B (protein tyrosine kinase 2 beta)
- QRICH1 (glutamine rich 1)
- RBBP5 (RB binding protein 5, histone lysine methyltransferase complex subunit)
- RBM6 (RNA binding motif protein 6)
- RHCE (Rh blood group CcEe antigens)
- RHD (Rh blood group D antigen)
- RHOA (ras homolog family member A)
- RNF123 (ring finger protein 123)
- SEMA3B (semaphorin 3B)
- SEMA3F (semaphorin 3F)
- STMN3 (stathmin 3)
- TMEM50A (transmembrane protein 50A)
- TMEM81 (transmembrane protein 81)
- TRIM35 (tripartite motif containing 35)
- TSFM (Ts translation elongation factor, mitochondrial)
- WDR6 (WD repeat domain 6)
